Organism: Bos taurus
Source: Gene Ontology annotations
Aspect: biological process
Evidence codes: IBA biological aspect of ancestor; IEA electronic annotation

Genes annotated directly: involved in, IBA (8):
ASXL2, FOXF1, FOXF2, MEIS1, MEIS3, PBX1, PBX3, PBX4

Genes annotated directly: involved in, IEA (15):
- FBN3 (fibrillin 3)
- MSX1 (msh homeobox 1)
- LAMA5 (laminin subunit alpha 5)
- TCAP (titin-cap)
- PITX2 (paired like homeodomain 2)
- LRP5 (LDL receptor related protein 5)
- TGFB3 (transforming growth factor beta 3)
- NEK8 (NIMA related kinase 8)
- COL9A1 (collagen type IX alpha 1 chain)
- MSX2 (msh homeobox 2)
- FAT3 (FAT atypical cadherin 3)
- NOTCH2 (notch receptor 2)
- SFRP4 (secreted frizzled related protein 4)
- FBN2 (fibrillin 2)
- PRICKLE1 (prickle planar cell polarity protein 1)

Further genes annotated to more specific terms (283):
A0A3Q1NI96, A0AAF6YHR7, ACTA1, ACTA2, ACTC1, ACTG2, ACTN3, ACVRL1, ADAMTS19, ADAMTS5, ADGRG6, ADPRHL1, AHDC1, ALPK2, AMBN, AMELX, AMELY, AMTN, ANKH, ANKRD1, ANKRD11, ANXA6, AQP3, ATF2, ATF4,
ATG9A, ATP6V1B1, AXIN2, BMP10, BMP4, BMP7, BMPR2, C5H12orf57, CALB1, CCDC40, CCM2L, CDSN, CER1, CHD7, CITED1, CITED2, COL11A1, COL11A2, COL13A1, COL1A1, COL2A1, COL5A1, COL5A2, COL5A3, CPE,
CRB1, CRB2, CRIP1, CTSH, CYP26B1, DCHS1, DLL1, DNAAF1, DSCAML1, DSP, DSPP, DVL1, DVL2, DYNC2I1, DZANK1, EDA, EDN1, EDNRA, EFEMP1, EFEMP2, EFNA1, EIF4A3, ELF3, ELN, EMP2,
ENAM, ENG, EPHB2, FAM20A, FAM20C, FAT4, FGF1, FGF2, FGFR2, FGFR3, FKBP1A, FLRT2, FOXC1, FOXE3, FOXH1, FOXJ1, FOXL2, FREM1, FZD5, GAS1, GATA3, GATA4, GATA5, GATA6, GJA1,
GJA5, GREM1, HAND1, HAND2, HAS2, HDAC1, HES1, HEYL, HHIP, HIPK2, HOXA1, HOXA11, HOXA3, HOXB4, HOXC11, HOXC9, HOXD11, HOXD3, HOXD9, HS3ST3A1, HS3ST3B1, HTR2B, ID2, ID3, IFITM5,
IHH, ILK, INHBA, INPPL1, INTU, IRX1, IRX2, IRX3, IRX5, ITGB6, JAG1, KCNQ1, KLHL3, KLK4, KLK5, LAMB1, LCTL, LGR4, LOC539323, LRIG1, LRIG3, LRP2, LRRK2, LTF, MED1,
MEF2C, MEGF11, MEGF8, MESP1, MESP2, MFAP2, MFAP5, MICAL2, MMP13, MMP20, MSN, MTHFD1L, MYH7, MYL2, MYLK, MYLK2, MYO3B, MYO6, MYO7A, NECTIN1, NECTIN3, NEUROD1, NEUROG1, NHERF1, NIPBL,
NKX3-1, NOG, NOTCH1, NOTCH3, NPHP3, NPPC, NPY1R, NRL, NRP2, ODAM, OSR1, OSR2, OTOP1, PAFAH1B1, PAX2, PDGFRA, PHACTR4, PHOSPHO1, PITX3, PKD1, PLS1, PLXND1, POU4F1, PPP1R35, PPP3CA,
PRKRA, PROM1, PROX1, PROX2, PTF1A, PTPRM, RAB23, RARG, RBM20, RELT, RFLNB, RHOA, ROBO2, RORB, RP1, RS1, RYR1, RYR2, S1PR1, SALL1, SAMD7, SCRIB, SCX, SDK2, SEMA3C,
SHOX2, SIX1, SIX2, SIX3, SIX4, SLC24A4, SLC44A4, SLC6A4, SLIT3, SMAD2, SMAD7, SMO, SNAI1, SOBP, SOD1, SOX11, SOX12, SOX17, SOX9, SP6, SPARC, SSUH2, STAT3, STIM1, STRA6,
SULF1, TBX2, TBX20, TCF21, TDRD7, TEK, TENM3, TFAP2A, TGFB1, TGFB2, TGFBR1, TGFBR3, TH, THY1, TIFAB, TMEM59L, TMIE, TNNI3, TPRN, TSPAN12, TUBA1A, TWIST1, VANGL2, VPS51, WDPCP,
WHRN, WNK4, WNT10A, WNT5A, WNT6, WT1, ZFPM2, ZHX2

GO term: animal organ morphogenesis
Morphogenesis of an animal organ. An organ is defined as a tissue or set of tissues that work together to perform a specific function or functions. Morphogenesis is the process in which anatomical structures are generated and organized. Organs are commonly observed as visibly distinct structures, but may also exist as loosely associated clusters of cells that work together to perform a specific function or functions.
Identifier: GO:0009887
Parent terms: is a anatomical structure morphogenesis; part of animal organ development
Child terms with annotated genes: heart morphogenesis (98); gland morphogenesis (8); genitalia morphogenesis (3); odontogenesis (36); skin morphogenesis (3); embryonic organ morphogenesis (90); muscle organ morphogenesis (27); animal organ formation (8); skeletal system morphogenesis (60); brain morphogenesis (5); trabecula formation (5); bone morphogenesis (30); lung morphogenesis (4); kidney morphogenesis (32); uterus morphogenesis (2); mesenchyme morphogenesis (19); ureter morphogenesis (1); sensory organ morphogenesis (83)
